# LINC00478

Organism: Homo sapiens
Source: miEAA, NPInter mature

microRNAs (6):
hsa-miR-106a-3p, hsa-miR-125a-3p, hsa-miR-125b-5p, hsa-miR-188-3p, hsa-miR-4319, hsa-miR-6866-3p
